glycine C-acetyltransferase activity
Xenopus laevis, Gene Ontology annotations

Catalysis of the reaction: acetyl-CoA + glycine = L-2-amino-3-oxobutanoate + CoA.

Identifier: GO:0008890
Parent terms: is a C-acetyltransferase activity; is a amino acid acyltransferase activity
Aspect: molecular function
Evidence codes: IEA electronic annotation

Genes annotated directly (2):
- gcat.L (glycine C-acetyltransferase L homeolog): enables, IEA
- gcat.S (glycine C-acetyltransferase S homeolog): enables, IEA
